Fructose galactose metabolism Homo sapiens P02744
Homo sapiens, Enrichr library Panther 2016

Set type: genes taking part in a curated pathway
Resource: http://www.pantherdb.org/pathway/

Genes (10):
GALE, ALDOA, HK2, HKDC1, HK1, ALDOB, KHK, ALDOC, GALK1, GALT
